GO term: response to ethanol
Species: Arabidopsis thaliana
Database: Gene Ontology annotations
Description: Any process that results in a change in state or activity of a cell or an organism (in terms of movement, secretion, enzyme production, gene expression, etc.) as a result of an ethanol stimulus.
Identifier: GO:0045471
Parent terms: is a response to alcohol
Aspect: biological process
Evidence codes: IDA direct assay

Genes annotated directly (1):
- ATG8E (AUTOPHAGY 8E): acts upstream of or within, IDA PMID:33028029
